microRNA set: regulation of T-helper 17 type immune response (GO:2000316)
Species: Mus musculus
Database: miEAA, GO Annotations indirect mature

microRNAs (9):
mmu-miR-185-5p, mmu-miR-204-5p, mmu-miR-495-3p, mmu-miR-3065-5p, mmu-miR-882, mmu-miR-26a-5p, mmu-miR-1192, mmu-let-7b-5p, mmu-miR-3473a
